NONMMUG010853
Mus musculus, miEAA, NPInter mature

microRNAs (2):
mmu-miR-409-3p mmu-miR-665-3p
